Set: optic fissure
Species: Danio rerio
Database: FishEnrichr library Anatomy GeneRIF Predicted zscore
Set type: genes predicted for the term from their co-expression with genes already linked to it

Genes (38):
- gpc4 (glypican 4)
- tbxta (T-box transcription factor Ta)
- fzd7b (frizzled class receptor 7b)
- nrarpa (NOTCH regulated ankyrin repeat protein a)
- boc (BOC cell adhesion associated, oncogene regulated)
- tfap2a (transcription factor AP-2 alpha)
- dusp6 (dual specificity phosphatase 6)
- bmp2a (bone morphogenetic protein 2a)
- cdon (cell adhesion associated, oncogene regulated)
- smo (smoothened, frizzled class receptor)
- sec31a (SEC31 homolog A, COPII coat complex component)
- cyp26b1 (cytochrome P450 family 26 subfamily B member 1)
- yap1 (Yes1 associated transcriptional regulator)
- dld (deltaD)
- sparc (secreted protein, acidic, cysteine-rich (osteonectin))
- fzd8a (frizzled class receptor 8a)
- wls (Wnt ligand secretion mediator)
- gli2a (GLI family zinc finger 2a)
- cdh2 (cadherin 2, type 1, N-cadherin (neuronal))
- sulf1 (sulfatase 1)
- wnt5b (wingless-type MMTV integration site family, member 5b)
- hes4 (hes family bHLH transcription factor 4)
- lamb1a (laminin subunit beta 1a)
- kremen1 (kringle containing transmembrane protein 1)
- znf503 (zinc finger protein 503)
- sema3d (sema domain, immunoglobulin domain (Ig), short basic domain, secreted, (semaphorin) 3D)
- bmp3 (bone morphogenetic protein 3)
- cav1 (caveolin 1)
- notch3 (notch receptor 3)
- net1 (neuroepithelial cell transforming 1)
- crabp2a (cellular retinoic acid binding protein 2, a)
- dlx3b (distal-less homeobox 3b)
- shha (sonic hedgehog signaling molecule a)
- pcdh18b (protocadherin 18b)
- ihhb (Indian hedgehog signaling molecule b)
- myo1b (myosin IB)
- amotl2a (angiomotin like 2a)
- dla (deltaA)
